Gene set: ion channel inhibitor activity
Species: Homo sapiens
Database: Harmonizome dataset GO Molecular Function Annotations 2023
Description: Stops, prevents, or reduces the activity of an ion channel. (Gene Ontology, GO_0008200)
Link: http://amigo.geneontology.org/amigo/term/GO:0008200
Set type: molecular function
Association: gene-molecular function associations from curated gene annotations
Measurement: association by literature curation

Genes (36):
- PACSIN3 (protein kinase C and casein kinase substrate in neurons 3)
- FKBP1B (FKBP prolyl isomerase 1B)
- CALM1 (calmodulin 1)
- TNNI3 (troponin I3, cardiac type)
- DDI2 (DDI proteasomal shuttling factor 2)
- FKBP1A (FKBP prolyl isomerase 1A)
- KCNMB2 (potassium calcium-activated channel subfamily M regulatory beta subunit 2)
- PHPT1 (phosphohistidine phosphatase 1)
- RASA1 (RAS p21 protein activator 1)
- NEDD4 (NEDD4 E3 ubiquitin protein ligase)
- CAMK2D (calcium/calmodulin dependent protein kinase II delta)
- NHERF4 (NHERF family PDZ scaffold protein 4)
- VTI1B (vesicle transport through interaction with t-SNAREs 1B)
- WNK4 (WNK lysine deficient protein kinase 4)
- CAV3 (caveolin 3)
- PCSK9 (proprotein convertase subtilisin/kexin type 9)
- SLC30A1 (solute carrier family 30 member 1)
- AMBP (alpha-1-microglobulin/bikunin precursor)
- WNK3 (WNK lysine deficient protein kinase 3)
- KCNV1 (potassium voltage-gated channel modifier subfamily V member 1)
- ANKRD36C (ankyrin repeat domain 36C)
- STX1A (syntaxin 1A)
- CFTR (CF transmembrane conductance regulator)
- CALM2 (calmodulin 2)
- NEDD4L (NEDD4 like E3 ubiquitin protein ligase)
- SCN3B (sodium voltage-gated channel beta subunit 3)
- WNK1 (WNK lysine deficient protein kinase 1)
- STX7 (syntaxin 7)
- ENSA (endosulfine alpha)
- MCUB (mitochondrial calcium uniporter dominant negative subunit beta)
- RACK1 (receptor for activated C kinase 1)
- COMMD1 (copper metabolism domain containing 1)
- STX8 (syntaxin 8)
- VAMP8 (vesicle associated membrane protein 8)
- SCN1B (sodium voltage-gated channel beta subunit 1)
- ITPR1 (inositol 1,4,5-trisphosphate receptor type 1)
